Phenotype: enlarged tectum
Species: Mus musculus
Database: Mouse Genome Informatics, Mammalian Phenotype annotations of single-gene genotypes
Description: increased size of the rostral part of the midbrain roof
Identifier: MP:0009048
Synonyms: increased tectum size
Parent terms: is a abnormal tectum morphology

Genes whose perturbation gives this phenotype (2):
- Gli3 (GLI-Kruppel family member GLI3): Gli3<Xt>/Gli3<Xt> PMID:18480159; Gli3<tm1.1Alj>/Gli3<tm1.1Alj> PMID:18480159; Gli3<tm1.1Alj>/Gli3<Xt> PMID:18480159
- Suz12 (SUZ12 polycomb repressive complex 2 subunit): Suz12<tm1Xmir>/Suz12<+> PMID:19535498
